FOXD1 (forkhead box D1)
Homo sapiens, ChEA3 tissue library, osteoblast

Content: genes co-expressed with the factor in samples of this tissue

Co-expressed genes (300):
PLPP4, PACSIN2, YKT6, SLC45A3, CD274, TUBB6, TOX2, BCAR3, NCLN, NME1-NME2, FERMT1, GRB2, PFN1, CFL1, MAPKAP1, ADAM19, SPRYD7, RNF34, POP1, CDC37, CCNE1, TPM3, TMED9, SLC35B1, PDAP1,
COTL1, CORO1A, SH3BP5L, C3orf52, NGF, SEC23B, PRPS1, PITHD1, CDK2AP1, ATAD3A, CDH2, UHRF1, NCS1, DAPK3, TAX1BP3, SACK1G, SPDL1, UBBP1, RFLNB, PDXP, CAMK2A, B4GALT2, EIF4H, NSUN2, NEIL2,
RHOC, FXR2, HBEGF, DLL3, TNFRSF12A, RP11-234B24.6, DRAP1, KANK4, MACIR, ICAM3, TAGLN2, PDSS1, GPRIN1, ARF1, BMS1, CMTM7, WDR4, EBNA1BP2, VASP, NACC1, NOC2L, TAGLN3, CLDN4, DSCAM, KCTD5,
YRDC, PPP1R14B, DDA1, CEMIP2, ASCC2, CSMD2, FKBP1A, CNTFR, BRI3BP, KRT81, MYDGF, PDHA1, POLR1G, R3HDM4, GAS2L1, MLF2, SH2B3, SSR2, FNDC10, TOMM40, PDCD11, UBL4A, GNB1, XDH, CSF1R,
CDR2L, BCL7B, DCPS, GNL2, CTD-2616J11.11, RIC8A, ARPC1A, EVA1A, RP11-536P16.5, MSN, MDH2, DPF1, SLC52A2, PTPRN, MAP7D2, LYPLA2, SUSD4, RASSF1, TUBB3, HGH1, EIF5A, CFAP58, HMGA2, PPAN, NUP62,
HNRNPAB, ELOVL1, DBN1, TMEM132B, TOMM34, ERF, KIAA0408, KIFC3, VARS1, ZNF804A, UBASH3B, TCF3, KIF21B, MTCL3, IMPDH1, LIMS4, ARPC2, GNAI2, TPD52L2, XPO6, CEP170P1, ZMYND19, C2CD2L, ARPC4, FCGR2C,
RGMB, MAP7D1, DKC1, SMARCA4, PTPN1, SFXN1, NT5DC2, CCNJL, MSTO1, HAS2, PLEKHO1, LRRC59, DNAJB11, MB21D2, MLLT11, RP11-73M18.2, WNT5B, HARS1, PYCR2, HIVEP3, PDCD1LG2, CDH4, AP1B1, PI4K2B, FBXO45,
PHLDA2, RP11-49K24.6, DHX33, RELT, DNAJC5, PSMC2, DLX2, ARHGDIA, TMEM177, CTU2, PIGW, MARCKSL1, MYC, NAP1L4, MIER2, SRSF1, ORAI1, PYCR3, KRTAP4-12, ONECUT2, CCM2, FRMPD3, CSTF2, AC002398.9, GNAS,
RP11-163O19.8, GMPPB, DPP3, GATAD2A, RRS1, VDAC1, CHST10, EPHB1, ZNF215, ABHD12, OPCML, PPIB, PAQR4, VOPP1, PSMD2, UCN2, GABRG1, CCDC137, NOTUM, HM13, LRP8, HYOU1, VAT1L, SELENOS, SLC25A52,
SLC19A1, AGFG2, IKBKG, SURF4, DNAJB6, PTPRF, CARMIL2, PUM3, DNMT1, RNPS1, PLEKHG4B, LRWD1, BOP1, RNF4, ACTBL2, CLN6, SLC25A15, FIGNL1, PSD4, BCL11A, MARS2, TBC1D1, MT1F, CDK5R2, DCUN1D5,
DGKZ, ZNF730, TBC1D10B, RAB35, DCLRE1B, TGFA, GAPDHP65, IVL, SLC39A7, KCNG1, AMD1, INSYN2B, RP11-343C2.11, MED22, RHOG, SH3GL1, CKAP4, AP2M1, DAZAP1, SEC13, DOK2, ENTR1, PPP6R1, PCBP4, SGTA,
TRMT6, MT1X, CAPZB, GIPC1, MMP1, CTC-429P9.4, PLP2, REEP4, ULBP2, SPHK1, PDIA4, GTPBP4, NUS1, AKT1, CDC25A, JMJD6, TRA2B, UBE2M, CHCHD6, HBZP1, SSR3, MCM4, RAB3B, PPP1R2C, NUP58
